Transcription factor: CENPA (centromere protein A) (part 1 of 3)
Species: Homo sapiens
Database: TFLink, small- and large-scale evidence

Targets (8465):
A2M, A4GALT, AAAS, AAGAB, AAK1, AAMDC, AAR2, AARS1, AARS2, AARSD1, AASDH, ABCA2, ABCA3, ABCA4, ABCA5, ABCA7, ABCA8, ABCB10, ABCB6, ABCB9, ABCC10, ABCC3, ABCD2, ABCD3, ABCF1,
ABCF2, ABCF3, ABCG1, ABHD10, ABHD12, ABHD13, ABHD14A, ABHD14A-ACY1, ABHD14B, ABHD16A, ABHD17B, ABHD17C, ABHD3, ABHD4, ABHD5, ABHD6, ABHD8, ABI2, ABL1, ABL2, ABLIM1, ABLIM2, ABR, ABRAXAS1, ABT1,
ABTB1, ACAA1, ACAA2, ACACA, ACAD10, ACAD9, ACAN, ACAP1, ACAP2, ACAP3, ACAT2, ACBD4, ACBD5, ACBD6, ACD, ACER2, ACER3, ACIN1, ACKR2, ACLY, ACOT13, ACOT2, ACOT7, ACOT8, ACOT9,
ACOX1, ACOX3, ACP1, ACP2, ACP3, ACRBP, ACSBG1, ACSL1, ACSL3, ACSL4, ACSL6, ACSM3, ACSS2, ACTB, ACTBL2, ACTC1, ACTG1, ACTL6A, ACTMAP, ACTN1, ACTN3, ACTN4, ACTR10, ACTR1A, ACTR1B,
ACTR2, ACTR3, ACTR3B, ACTR3C, ACTR5, ACVR1, ACVR1B, ACVR2A, ACY1, ACYP1, ACYP2, ADA, ADAM10, ADAM11, ADAM15, ADAM17, ADAM22, ADAM9, ADAMTS1, ADAMTS3, ADAMTS5, ADAMTS6, ADAMTS7, ADAMTSL4, ADAMTSL5,
ADAP1, ADAP2, ADARB1, ADAT2, ADCK5, ADCY3, ADCY9, ADD1, ADD3, ADGRA2, ADGRB2, ADGRE3, ADGRE5, ADGRF1, ADGRF2P, ADGRF3, ADGRF4, ADGRG1, ADGRL2, ADGRV1, ADHFE1, ADI1, ADIPOR1, ADIPOR2, ADISSP,
ADK, ADM, ADNP, ADNP2, ADO, ADORA2A, ADPGK, ADPRS, ADRA1B, ADRA2B, ADRM1, ADSS1, ADSS2, ADTRP, AEBP2, AEN, AFAP1, AFF1, AFF4, AFG2B, AFG3L2, AFMID, AGAP1, AGAP3, AGBL5,
AGFG1, AGFG2, AGGF1, AGL, AGO2, AGO3, AGO4, AGPAT1, AGPAT2, AGPAT4, AGPAT5, AGPS, AGR2, AGRN, AGTPBP1, AHCTF1, AHCY, AHCYL1, AHCYL2, AHDC1, AHNAK, AHNAK2, AHR, AHRR, AHSA1,
AHSA2P, AIRIM, AJUBA, AK1, AK2, AK3, AK6, AK7, AKAP1, AKAP10, AKAP12, AKAP13, AKAP14, AKAP17A, AKAP3, AKAP7, AKAP8, AKAP8L, AKAP9, AKIRIN1, AKIRIN2, AKNA, AKNAD1, AKR1A1, AKR1B1,
AKR1B10, AKR1B15, AKR1C3, AKT1S1, AKT2, AKTIP, ALAD, ALAS2, ALCAM, ALDH16A1, ALDH18A1, ALDH1A1, ALDH1A2, ALDH1L1, ALDH3A1, ALDH3A2, ALDH3B1, ALDH4A1, ALDH6A1, ALDH7A1, ALDOA, ALDOC, ALG1, ALG10, ALG10B,
ALG12, ALG14, ALG5, ALG6, ALG8, ALKBH4, ALKBH5, ALKBH7, ALOXE3, ALPK1, ALPK2, ALX4, ALYREF, AMACR, AMBRA1, AMD1, AMER1, AMFR, AMH, AMIGO2, AMMECR1, AMN1, AMOTL1, AMOTL2, AMPD3,
AMZ2, ANAPC11, ANAPC13, ANAPC15, ANAPC16, ANAPC2, ANAPC5, ANAPC7, ANG, ANGEL2, ANGPTL1, ANGPTL4, ANGPTL6, ANK1, ANK2, ANK3, ANKAR, ANKEF1, ANKH, ANKHD1, ANKHD1-EIF4EBP3, ANKIB1, ANKMY2, ANKRA2, ANKRD10,
ANKRD11, ANKRD12, ANKRD13B, ANKRD16, ANKRD17, ANKRD18B, ANKRD2, ANKRD20A8P, ANKRD22, ANKRD23, ANKRD24, ANKRD27, ANKRD28, ANKRD29, ANKRD31, ANKRD33B, ANKRD34A, ANKRD36, ANKRD36B, ANKRD36C, ANKRD37, ANKRD39, ANKRD40, ANKRD42, ANKRD46,
ANKRD52, ANKRD53, ANKRD54, ANKRD63, ANKRD9, ANKS3, ANKS6, ANKUB1, ANKZF1, ANLN, ANO10, ANO6, ANO8, ANP32A, ANP32B, ANP32E, ANTKMT, ANTXRL, ANXA1, ANXA11, ANXA2, ANXA2R, ANXA4, ANXA5, ANXA7,
AOAH, AOPEP, AOX1, AP1AR, AP1B1, AP1G1, AP1M1, AP1M2, AP1S1, AP1S2, AP2A1, AP2A2, AP2M1, AP3B1, AP3B2, AP3D1, AP3M1, AP3S1, AP3S2, AP4B1, AP4E1, AP4M1, AP4S1, AP5B1, AP5S1,
AP5Z1, APAF1, APBA1, APBB2, APC2, APEH, APEX1, APEX2, APH1A, APH1B, API5, APOBEC3C, APOBEC3D, APOL1, APOLD1, APOO, APP, APPBP2, APPL1, APRT, APTX, AQP11, AQP5, ARAF, ARAP1,
ARC, AREL1, ARF1, ARF4, ARF5, ARF6, ARFGAP2, ARFGAP3, ARFGEF2, ARFIP1, ARFRP1, ARGLU1, ARHGAP11B, ARHGAP15, ARHGAP17, ARHGAP18, ARHGAP21, ARHGAP22, ARHGAP23, ARHGAP24, ARHGAP25, ARHGAP26, ARHGAP27, ARHGAP29, ARHGAP32,
ARHGAP33, ARHGAP35, ARHGAP4, ARHGAP45, ARHGAP5, ARHGDIA, ARHGDIB, ARHGEF1, ARHGEF10, ARHGEF10L, ARHGEF11, ARHGEF12, ARHGEF16, ARHGEF17, ARHGEF18, ARHGEF19, ARHGEF2, ARHGEF26, ARHGEF28, ARHGEF3, ARHGEF37, ARHGEF39, ARHGEF40, ARHGEF7, ARHGEF9,
ARID1A, ARID1B, ARID2, ARID3B, ARID4A, ARID4B, ARID5A, ARIH1, ARIH2, ARL13B, ARL14, ARL14EP, ARL15, ARL16, ARL2BP, ARL3, ARL4A, ARL5A, ARL6IP1, ARL8A, ARL8B, ARMC1, ARMC10, ARMC2, ARMC5,
ARMC6, ARMC7, ARMC8, ARMH2, ARMH3, ARMH4, ARNT, ARNT2, ARPC2, ARPC3, ARPC4, ARPC4-TTLL3, ARPC5, ARPC5L, ARPP19, ARRB2, ARRDC1, ARRDC2, ARRDC3, ARSA, ARSB, ARSG, ARSK, ART1, ART5,
ARTN, ARV1, ARVCF, ASAH1, ASAP1, ASAP2, ASAP3, ASB13, ASB3, ASB5, ASB6, ASB7, ASCC1, ASCC2, ASDURF, ASF1B, ASH2L, ASIC1, ASMTL, ASNS, ASNSD1, ASPH, ASPHD1, ASPSCR1, ASS1,
ASXL1, ASXL2, ATAD1, ATAD2, ATAD2B, ATAD3B, ATAD3C, ATAD5, ATF1, ATF3, ATF5, ATF6, ATF7, ATF7-NPFF, ATF7IP, ATF7IP2, ATG101, ATG12, ATG16L2, ATG2A, ATG3, ATG4C, ATG9A, ATL2, ATL3,
ATMIN, ATN1, ATOH8, ATOSA, ATOX1, ATP10D, ATP11A, ATP11B, ATP11C, ATP13A1, ATP13A2, ATP13A3, ATP13A4, ATP1A1, ATP1B1, ATP1B3, ATP23, ATP2A1, ATP2A2, ATP2A3, ATP2B1, ATP2C1, ATP5F1B, ATP5F1D, ATP5F1E,
ATP5MC1, ATP5MC2, ATP5ME, ATP5MG, ATP5MJ, ATP5MK, ATP5PD, ATP5PF, ATP6AP1, ATP6V0A1, ATP6V0A2, ATP6V0A4, ATP6V0B, ATP6V0C, ATP6V0D1, ATP6V0E1, ATP6V0E2, ATP6V1A, ATP6V1B2, ATP6V1C1, ATP6V1D, ATP6V1E1, ATP6V1E2, ATP6V1F, ATP6V1G1,
ATP6V1G2, ATP6V1G2-DDX39B, ATP8A1, ATP8B2, ATP8B4, ATPAF2, ATPSCKMT, ATR, ATRAID, ATRIP, ATXN10, ATXN2, ATXN2L, ATXN7L1, ATXN7L2, ATXN7L3, AUH, AUNIP, AUP1, AURKA, AURKAIP1, AURKB, AUTS2, AVL9, AVPI1,
AXDND1, AXIN1, AXL, AZGP1, AZI2, AZIN1, B2M, B3GALNT2, B3GALT2, B3GALT4, B3GALT6, B3GAT3, B3GNT2, B3GNT5, B4GALNT1, B4GALT1, B4GALT3, B4GALT4, B4GALT5, B4GALT7, B4GAT1, B9D1, B9D2, BABAM1, BABAM2,
BACE1, BACE2, BACH1, BAD, BAG2, BAG3, BAG5, BAG6, BAHCC1, BAHD1, BAIAP2, BAIAP2L1, BAIAP2L2, BAIAP3, BAK1, BAMBI, BANF1, BANP, BAP18, BARD1, BARHL1, BASP1, BATF2, BAX, BAZ1A,
BAZ1B, BAZ2A, BAZ2B, BBC3, BBLN, BBOF1, BBS2, BBS4, BBX, BCAM, BCAP29, BCAR1, BCAR3, BCAS3, BCAS4, BCKDHA, BCKDK, BCL2L1, BCL2L11, BCL2L13, BCL2L14, BCL2L2, BCL3, BCL6, BCL7B,
BCL7C, BCL9, BCLAF1, BCLAF3, BCO1, BCO2, BCR, BDH1, BDH2, BDKRB2, BDP1, BECN1, BEGAIN, BEND3, BEND6, BET1, BFSP1, BHLHE40, BHLHE41, BICD1, BICDL1, BICRA, BICRAL, BIN1, BIRC3,
BIRC5, BIRC6, BIRC7, BIVM, BKGD, BLCAP, BLM, BLMH, BLOC1S1, BLOC1S5, BLOC1S5-TXNDC5, BLTP2, BLTP3A, BLVRB, BLZF1, BMAL1, BMAL2, BMERB1, BMF, BMP1, BMP2, BMP5, BMPER, BMPR1A, BMPR1B,
BMPR2, BMS1, BNC2, BNIP1, BNIP2, BNIP3, BOD1, BOLA1, BOLA3, BOP1, BORCS5, BORCS7, BORCS7-ASMT, BPNT1, BPNT2, BPTF, BRAP, BRAT1, BRCA1, BRCC3, BRD2, BRD3, BRD4, BRD8, BRD9,
BRF1, BRF2, BRI3, BRI3BP, BRICD5, BRIX1, BRME1, BRMS1L, BRPF1, BRSK2, BRWD1, BSCL2, BSG, BSN, BST1, BST2, BTBD1, BTBD10, BTBD18, BTBD19, BTBD3, BTBD7, BTD, BTG1, BTG2,
BTG3, BTK, BTN2A1, BTN3A1, BTN3A2, BTN3A3, BTRC, BUB1B, BUB3, BUD23, BUD31, BYSL, BZW1, BZW2, C10orf90, C11orf68, C11orf91, C11orf98, C12orf57, C12orf60, C12orf76, C13orf42, C14orf119, C14orf93, C15orf40,
C15orf61, C15orf62, C16orf46, C16orf95, C17orf100, C17orf67, C18orf21, C18orf32, C19orf12, C19orf25, C19orf38, C19orf44, C19orf47, C19orf48P, C19orf53, C1D, C1GALT1, C1GALT1C1, C1orf105, C1orf159, C1orf185, C1orf198, C1orf226, C1orf35, C1orf50,
C1QA, C1QBP, C1QL1, C1QTNF1, C1QTNF12, C1QTNF3-AMACR, C1QTNF4, C1QTNF6, C1R, C1RL, C1S, C2, C20orf96, C21orf58, C22orf39, C22orf46P, C2CD2, C2CD3, C2CD4D, C2CD5, C2orf15, C2orf42, C2orf68, C2orf69, C2orf76,
C2orf78, C2orf92, C3, C3AR1, C3orf22, C3orf38, C3orf52, C3orf86P, C4A, C4BPB, C4orf33, C4orf36, C4orf46, C4orf51, C4orf54, C5AR2, C5orf22, C5orf34, C6orf47, C6orf52, C6orf62, C6orf89, C7, C7orf25, C8G,
C8orf44, C8orf76, C8orf82, C9, C9orf40, C9orf72, C9orf78, C9orf85, CA13, CA14, CA2, CA5B, CA8, CAB39, CABIN1, CABLES1, CACFD1, CACNA1A, CACNA1C, CACNA1G, CACNA2D1, CACNA2D4, CACNB1, CACNB2, CACNB3,
CACNG2, CACTIN, CACUL1, CACYBP, CAD, CAGE1, CALB2, CALCA, CALCOCO1, CALCRL, CALD1, CALHM3, CALHM4, CALM1, CALM2, CALM3, CALR, CALR3, CALU, CAMK2G, CAMKK1, CAMKK2, CAMKMT, CAMLG, CAMP,
CAMSAP1, CAMSAP2, CAMSAP3, CAMTA1, CAMTA2, CAND1, CANT1, CANX, CAP1, CAP2, CAPG, CAPN10, CAPN2, CAPN5, CAPN7, CAPN8, CAPNS1, CAPRIN1, CAPRIN2, CAPS2, CAPZA1, CAPZA2, CAPZB, CARD10, CARD14,
CARD19, CARD8, CARF, CARHSP1, CARM1, CARMIL2, CARS1, CARS2, CASC3, CASK, CASKIN2, CASP1, CASP10, CASP2, CASP3, CASP4, CASP7, CASP8, CASP9, CAST, CASTOR3P, CAT, CATSPERD, CATSPERG, CATSPERQ,
CAV1, CAV2, CAVIN1, CAVIN2, CBARP, CBFA2T2, CBFB, CBL, CBLB, CBLL1, CBLN3, CBR4, CBX1, CBX3, CBX4, CBX5, CBX6, CBX7, CBX8, CBY1, CBY3, CC2D1A, CC2D1B, CC2D2B, CCAR1,
CCAR2, CCDC102B, CCDC117, CCDC12, CCDC124, CCDC125, CCDC126, CCDC127, CCDC137, CCDC138, CCDC142, CCDC146, CCDC148, CCDC150, CCDC157, CCDC159, CCDC163, CCDC171, CCDC174, CCDC18, CCDC181, CCDC186, CCDC192, CCDC24, CCDC28A,
CCDC28A-AS1, CCDC30, CCDC32, CCDC34, CCDC47, CCDC51, CCDC57, CCDC59, CCDC6, CCDC66, CCDC68, CCDC7, CCDC77, CCDC80, CCDC82, CCDC83, CCDC85C, CCDC86, CCDC88A, CCDC88B, CCDC9, CCDC90B, CCDC91, CCDC92, CCDC93,
CCDC97, CCDC9B, CCHCR1, CCL2, CCL24, CCL25, CCL27, CCL28, CCN1, CCN5, CCNB1, CCNB1IP1, CCNB2, CCND1, CCND3, CCNDBP1, CCNE1, CCNE2, CCNF, CCNG2, CCNH, CCNI, CCNJL, CCNK, CCNL1,
CCNL2, CCNO, CCNT2, CCP110, CCPG1, CCR10, CCS, CCSER2, CCT3, CCT4, CCT5, CCT6A, CCT6B, CCT7, CCT8, CD109, CD19, CD22, CD274, CD276, CD2BP2, CD300LG, CD320, CD34, CD46,
CD55, CD58, CD59, CD63, CD68, CD72, CD81, CD82, CD8A, CD99, CDA, CDAN1, CDC14B, CDC16, CDC20B, CDC25B, CDC25C, CDC27, CDC34, CDC37, CDC42, CDC42BPA, CDC42EP2, CDC42EP4, CDC42EP5,
CDC42SE1, CDC42SE2, CDC45, CDC73, CDCA2, CDCA3, CDCA4, CDCA5, CDCA8, CDCP2, CDH1, CDH12, CDH19, CDH23, CDH24, CDH5, CDH9, CDHR1, CDHR3, CDIN1, CDIP1, CDIPT, CDK10, CDK11A, CDK11B,
CDK13, CDK16, CDK17, CDK18, CDK2, CDK2AP2, CDK4, CDK5, CDK5R1, CDK5R2, CDK5RAP1, CDK5RAP2, CDK5RAP3, CDK6, CDK9, CDKL1, CDKL4, CDKL5, CDKN1A, CDKN1B, CDKN1C, CDKN2AIP, CDKN2C, CDKN2D, CDNF,
CDON, CDPF1, CDR2, CDS2, CDT1, CDV3, CDYL, CEACAM19, CEBPB, CEBPD, CEBPG, CEBPZ, CELA2A, CELF1, CELF2, CELF6, CELSR1, CEMIP2, CEMP1, CENPA, CENPB, CENPBD1P, CENPF, CENPH, CENPI,
CENPK, CENPL, CENPN, CENPO, CENPP, CENPS, CENPS-CORT, CENPU, CENPV, CENPW, CENPX, CEP104, CEP112, CEP128, CEP131, CEP135, CEP162, CEP170, CEP19, CEP192, CEP20, CEP250, CEP290, CEP295, CEP350,
CEP43, CEP55, CEP57, CEP57L1, CEP63, CEP68, CEP70, CEP72, CEP76, CEP78, CEP85, CEP89, CEP95, CEPT1, CERCAM, CERK, CERS5, CERS6, CES3, CETN2, CETN3, CFAP119, CFAP126, CFAP184, CFAP20,
CFAP206, CFAP263, CFAP276, CFAP298, CFAP298-TCP10L, CFAP410, CFAP43, CFAP45, CFAP58, CFAP65, CFAP68, CFAP96, CFB, CFDP1, CFH, CFL1, CFL2, CFLAR, CGGBP1, CHAC1, CHAC2, CHAF1B, CHCHD2, CHCHD3, CHCHD6,
CHCHD7, CHCT1, CHD1L, CHD2, CHD3, CHD6, CHD8, CHD9, CHEK1, CHEK2, CHERP, CHI3L2, CHID1, CHIT1, CHKA, CHKB, CHLSN, CHML, CHMP1A, CHMP1B, CHMP3, CHMP4B, CHMP4C, CHMP6, CHMP7,
CHN1, CHORDC1, CHP1, CHRAC1, CHRM1, CHRNA1, CHRNA4, CHRNA6, CHRNA7, CHRNE, CHST11, CHST12, CHST7, CHSY1, CHTF18, CHURC1, CHURC1-FNTB, CIAO1, CIAO2A, CIAO3, CIB1, CIB2, CIB4, CIC, CILK1,
CIMIP5, CIP2A, CIPC, CIRBP, CISD1, CISD3, CISH, CIT, CIZ1, CKAP2, CKAP2L, CKAP5, CKLF, CKLF-CMTM1, CKS1B, CKS2, CLASP1, CLASP2, CLASRP, CLBA1, CLCA2, CLCC1, CLCF1, CLCN4, CLCN5,
CLCN6, CLCN7, CLCNKB, CLDN1, CLDN16, CLDN23, CLDN7, CLDND1, CLEC12B, CLEC16A, CLEC1B, CLEC2B, CLEC2D, CLEC4G, CLHC1, CLIC1, CLIC3, CLIC4, CLINT1, CLIP1, CLIP2, CLIP4, CLK1, CLK2, CLK3,
CLMP, CLN3, CLN6, CLN8, CLNS1A, CLP1, CLPB, CLPTM1L, CLPX, CLSPN, CLSTN1, CLSTN3, CLTA, CLTB, CLTC, CLTCL1, CLU, CLUH, CLUL1, CLYBL, CMAS, CMC2, CMC4, CMIP, CMPK1,
CMTM4, CMTR1, CMTR2, CNBD2, CNBP, CNEP1R1, CNGA1, CNGA3, CNGA4, CNIH1, CNIH2, CNIH3, CNKSR1, CNN2, CNNM2, CNNM3, CNNM4, CNOT1, CNOT11, CNOT12, CNOT3, CNOT4, CNOT6, CNOT6L, CNOT7,
CNOT8, CNP, CNPPD1, CNPY2, CNPY3, CNST, CNTD1, CNTN1, CNTN3, CNTNAP1, CNTNAP2, CNTRL, CNTROB, COA1, COA3, COA4, COA5, COA7, COA8, COASY, COBL, COBLL1, COG4, COG5, COG7,
COG8, COIL, COL13A1, COL16A1, COL21A1, COL25A1, COL4A2, COL5A1, COL6A1, COL6A5, COL8A1, COL9A2, COL9A3, COLGALT1, COMMD1, COMMD10, COMMD2, COMMD3, COMMD3-BMI1, COMMD4, COMMD6, COMMD9, COMTD1, COP1, COPB1,
COPB2, COPG1, COPRS, COPS2, COPS5, COPS6, COPS7A, COPS7B, COPZ1, COQ10A, COQ10B, COQ2, COQ5, COQ6, COQ7, COQ8A, COQ8B, CORO1A, CORO1C, CORO2A, CORO6, CORO7, COX14, COX16, COX18,
COX19, COX20, COX4I1, COX5A, COX5B, COX6A1, COX6B2, COX7A2L, COX8A, COXFA4, CP, CPA2, CPA4, CPA6, CPAP, CPD, CPEB1, CPEB3, CPEB4, CPED1, CPLANE1, CPLANE2, CPNE1, CPNE3, CPNE4,
CPNE8, CPS1, CPSF1, CPSF3, CPSF4, CPSF6, CPSF7, CPT1A, CPTP, CPVL, CRACD, CRACDL, CRADD, CRAT, CRB1, CRBN, CREB1, CREB3, CREB3L2, CREB5, CREBBP, CREBL2, CREBRF, CREBZF, CREG1,
CREG2, CRELD1, CRELD2, CREM, CRHR1, CRIM1, CRIP2, CRISPLD1, CRISPLD2, CRK, CRKL, CRLF1, CRLF2, CRLF3, CRLS1, CRTAP, CRTC1, CRTC3, CRY1, CRY2, CRYBA1, CRYBG1, CRYBG3, CRYGS, CRYL1,
CRYZL1, CSAD, CSDE1, CSE1L, CSF3R, CSGALNACT1, CSGALNACT2, CSHL1, CSK, CSKMT, CSMD1, CSNK1A1, CSNK1D, CSNK1E, CSNK1G1, CSNK1G2, CSNK1G3, CSNK2A1, CSNK2B, CSPG4, CSPG5, CSPP1, CSRNP2, CSRP2, CSTF1,
CSTF3, CSTPP1, CT62, CTBS, CTC1, CTCF, CTDNEP1, CTDSPL, CTDSPL2, CTH, CTIF, CTNNA1, CTNNAL1, CTNNB1, CTNNBIP1, CTNND1, CTNND2, CTNS, CTPS1, CTPS2, CTR9, CTSB, CTSC, CTSD, CTSK,
CTSL, CTSS, CTTN, CTU2, CTXN2, CUEDC1, CUEDC2, CUL2, CUL3, CUL4A, CUL7, CUL9, CUTA, CUZD1, CWC15, CWC22, CWC25, CWC27, CWF19L1, CX3CL1, CXADR, CXCL2, CXCL3, CXCL8, CXCR4,
CXCR6, CXorf38, CXXC5, CYB561A3, CYB561D1, CYB5D1, CYB5R5, CYBA, CYBC1, CYC1, CYCS, CYFIP1, CYGB, CYP11A1, CYP19A1, CYP1B1, CYP20A1, CYP24A1, CYP2R1, CYP2S1, CYP39A1, CYP3A43, CYP46A1, CYP4A11, CYP4F12,
CYP4F3, CYP51A1, CYREN, CYRIB, CYSTM1, CYTH1, CYTH3, CYTIP, DAAM1, DAB1, DAB2, DAD1, DAG1, DAGLA, DAGLB, DALRD3, DAP, DAP3, DAPK2, DAPK3, DAPP1, DAW1, DAXX, DAZAP1, DAZAP2,
DBF4, DBF4B, DBI, DBNDD1, DBNL, DBP, DBT, DCAF11, DCAF12, DCAF13, DCAF4, DCAF5, DCAF6, DCAF7, DCAF8, DCAKD, DCDC2B, DCK, DCLK1, DCLRE1B, DCN, DCP1A, DCP1B, DCP2, DCPH1,
DCST2, DCTN1, DCTN4, DCTN6, DCTPP1, DCUN1D2, DCUN1D3, DCUN1D4, DCXR, DDAH2, DDB1, DDB2, DDHD1, DDHD2, DDI2, DDIAS, DDIT3, DDOST, DDR1, DDR2, DDX11, DDX17, DDX18, DDX19A, DDX19B,
DDX21, DDX23, DDX27, DDX31, DDX39A, DDX39B, DDX3X, DDX41, DDX42, DDX46, DDX47, DDX5, DDX50, DDX51, DDX52, DDX55, DDX56, DDX59, DECR2, DEDD, DEDD2, DEF8, DEFB121, DEFB124, DEGS1,
DEK, DENND1A, DENND1B, DENND1C, DENND2B, DENND2C, DENND2D, DENND3, DENND4A, DENND4B, DENND5B, DENND6A, DENND6B, DENR, DEPDC1, DEPDC1B, DEPDC5, DEPP1, DERA, DERL1, DERL3, DET1, DFFA, DFFB, DGAT1,
DGAT2, DGCR2, DGCR6L, DGCR8, DGKA, DGKE, DGKH, DGKZ, DGUOK, DHCR24, DHCR7, DHDDS, DHDH, DHFR2, DHH, DHODH, DHPS, DHRS13, DHRS4L2, DHRS7B, DHRS7C, DHRS9, DHTKD1, DHX15, DHX16,
DHX29, DHX30, DHX34, DHX35, DHX36, DHX38, DHX8, DHX9, DIABLO, DIAPH1, DICER1, DIDO1, DIMT1, DIO1, DIO2, DIP2A, DIP2B, DIP2C, DIPK1A, DIPK2A, DIS3, DIS3L2, DISC1, DISP1, DISP2,
DIXDC1, DKKL1, DLAT, DLC1, DLG1, DLG2, DLG5, DLGAP4, DLGAP5, DLST, DLX1, DLX4, DMAC2L, DMAP1, DMGDH, DMKN, DMPK, DMTF1, DMWD, DMXL1, DNAAF1, DNAAF10, DNAAF11, DNAAF3, DNAAF4,
DNAAF5, DNAAF8, DNAAF9, DNAH11, DNAH12, DNAH3, DNAH5, DNAH7, DNAI4, DNAI7, DNAJA1, DNAJA2, DNAJA3, DNAJA4, DNAJB1, DNAJB11, DNAJB12, DNAJB13, DNAJB4, DNAJB5, DNAJB6, DNAJC10, DNAJC11, DNAJC12, DNAJC13,
DNAJC14, DNAJC16, DNAJC17, DNAJC18, DNAJC19, DNAJC21, DNAJC24, DNAJC25, DNAJC25-GNG10, DNAJC27, DNAJC28, DNAJC30, DNAJC4, DNAJC5, DNAJC5B, DNAJC6, DNAL1, DNALI1, DNASE1, DNASE1L1, DNASE2, DNER, DNHD1, DNM1, DNM1L,
DNM2, DNM3, DNMBP, DNMT1, DNMT3A, DNPEP, DNPH1, DNTTIP2, DOC2A, DOCK10, DOCK4, DOCK5, DOCK7, DOCK8, DOHH, DOK1, DOK4, DOK5, DOLK, DOLPP1, DONSON, DOT1L, DPF1, DPF2, DPF3,
DPH5, DPH6, DPH7, DPM1, DPM2, DPM3, DPP8, DPP9, DPY19L3, DPY19L4, DPY30, DPYD, DPYSL2, DR1, DRAM2, DRAP1, DRC10, DRC11L, DRC12, DRC3, DRC9, DRD3, DRG2, DROSHA, DSCC1,
DSEL, DSN1, DST, DTD1, DTD2, DTL, DTNA, DTNB, DTNBP1, DTWD2, DTX4, DTYMK, DUS1L, DUS2, DUS3L, DUSP1, DUSP10, DUSP11, DUSP14, DUSP16, DUSP18, DUSP19, DUSP21, DUSP22, DUSP23,
DUSP3, DUSP6, DUSP7, DVL1, DVL2, DXO, DYNC1H1, DYNC1LI2, DYNC2I1, DYNC2I2, DYNLL1, DYNLRB1, DYNLRB2, DYNLT1, DYNLT2, DYNLT2B, DYNLT4, DYRK1A, DYRK3, DYRK4, DYSF, DZANK1, DZIP1, DZIP1L, DZIP3,
E2F1, E2F4, E2F6, E2F7, EAF2, EARS2, EBAG9, EBF1, EBF4, EBPL, ECD, ECE1, ECE2, ECHDC1, ECHDC2, ECHS1, ECI1, ECI2, ECM1, EDA, EDC4, EDEM1, EDF1, EDIL3, EDN1,
EDRF1, EEA1, EED, EEF1A1, EEF1AKMT2, EEF1AKMT4, EEF1AKMT4-ECE2, EEF1B2, EEF1D, EEF1E1, EEF1E1-BLOC1S5, EEF1G, EEF2, EEF2K, EEF2KMT, EEIG1, EEIG2, EEPD1, EFCAB12, EFCAB13, EFCAB14, EFCAB5, EFEMP2, EFHB, EFHC1,
EFHD1, EFNA3, EFNA4, EFNA5, EFR3B, EFTUD2, EGFLAM, EGFR, EGLN1, EGLN2, EGLN3, EGR1, EHBP1, EHBP1L1, EHD1, EHD2, EHD4, EHF, EHHADH, EHMT1, EHMT2, EI24, EID1, EID2, EID3,
EIF1, EIF1AD, EIF1AX, EIF1B, EIF2A, EIF2AK3, EIF2B1, EIF2B2, EIF2B4, EIF2B5, EIF2D, EIF2S1, EIF2S2, EIF2S3, EIF3A, EIF3B, EIF3D, EIF3F, EIF3G, EIF3H, EIF3K, EIF3L, EIF3M, EIF4A1, EIF4B,
EIF4E, EIF4E2, EIF4E3, EIF4EBP2, EIF4ENIF1, EIF4G1, EIF4G2, EIF4G3, EIF4H, EIF5, EIF5B, EIF6, ELAC2, ELANE, ELAPOR1, ELAPOR2, ELAVL1, ELF1, ELF2, ELF3, ELK4, ELL, ELL3, ELMO3, ELMOD3,
ELN, ELOA2, ELOB, ELOC, ELOF1, ELOVL1, ELOVL5, ELP3, ELP4, ELP5, ELP6, EMC10, EMC3, EMC4, EMC6, EMC7, EMC8, EMC9, EMD, EME1, EMG1, EMILIN2, EML1, EML2, EML3,
EML4, EML6, EMP1, EMP3, EMSY, ENAH, ENC1, ENDOD1, ENDOG, ENGASE, ENKUR, ENO1, ENO3, ENOSF1, ENPP3, ENTPD4, ENTPD5, ENTPD6, ENTR1, ENY2, EOGT, EP300, EP400, EP400P1, EPAS1,
EPB41, EPB41L1, EPB41L2, EPB41L4A, EPB41L4B, EPB41L5, EPC1, EPC2, EPCAM, EPDR1, EPHA2, EPHA3, EPHB3, EPHB4, EPM2A, EPM2AIP1, EPN2, EPN3, EPOR, EPPIN, EPPK1, EPRS1, EPS15, EPS15L1, EPS8,
EPS8L1, ERBB2, ERBB3, ERBIN, ERC1, ERCC1, ERCC2, ERCC4, ERCC5, ERCC6, ERCC6L2, ERF, ERFE, ERG, ERG28, ERGIC1, ERGIC2, ERI1, ERI3, ERICH1, ERLIN1, ERLIN2, ERMAP, ERMARD, ERMN,
ERMP1, ERN1, ERP29, ERP44, ERRFI1, ERV3-1, ERVK3-1, ESCO1, ESCO2, ESD, ESPL1, ESRP2, ESRRA, ESS2, ESYT1, ESYT2, ESYT3, ETF1, ETFA, ETFBKMT, ETFDH, ETFRF1, ETHE1, ETS1, ETS2,
ETV5, ETV6, EVI2B, EVI5, EVI5L, EVL, EVPLL, EWSR1, EXD1, EXO1, EXOC3, EXOC4, EXOC6, EXOC7, EXOC8, EXOG, EXOSC10, EXOSC2, EXOSC3, EXOSC4, EXOSC5, EXOSC6, EXOSC9, EXT1, EXT2,
EXTL2, EXTL3, EYA1, EYA3, EYA4, EYS, EZH1, F11R, F2RL1, F2RL2, F3, F5, F7, FA2H, FAABTP, FAAH2, FAAP100, FAAP20, FAAP24, FABP4, FADS1, FADS2, FADS3, FAF1, FAHD2A,
FAHD2B, FAM107B, FAM110A, FAM111A, FAM111B, FAM114A1, FAM117A, FAM117B, FAM120A, FAM120AOS, FAM131A, FAM131C, FAM133B, FAM13A, FAM149B1, FAM151B, FAM156A, FAM161A, FAM161B, FAM162A, FAM167A, FAM168A, FAM170B, FAM171A2, FAM174A,
FAM174B, FAM174C, FAM177A1, FAM178B, FAM182B, FAM193A, FAM193B, FAM216A, FAM217B, FAM219B, FAM221A, FAM222A, FAM222B, FAM227A, FAM228B, FAM229B, FAM234A, FAM241A, FAM3C, FAM43A, FAM50B, FAM53A, FAM53B, FAM53C, FAM76A,
FAM76B, FAM81A, FAM86C1P, FAM8A1, FAM91A1, FAM9B, FAN1, FANCB, FANCC, FANCD2, FANCI, FANCL, FAP, FARP1, FARP2, FARSA, FAS, FASN, FASTK, FASTKD1, FASTKD2, FASTKD3, FASTKD4, FBF1, FBH1,
FBL, FBLN1, FBN3, FBRS, FBXL12, FBXL13, FBXL15, FBXL16, FBXL17, FBXL18, FBXL19, FBXL2, FBXL20, FBXL3, FBXL5, FBXL9P, FBXO15, FBXO17, FBXO21, FBXO22, FBXO24, FBXO27, FBXO3, FBXO30, FBXO31,
FBXO34, FBXO38, FBXO4, FBXO42, FBXO45, FBXO46, FBXO5, FBXO7, FBXO8, FBXO9, FBXW2, FBXW5, FBXW7, FBXW9, FCAMR, FCF1, FCGR1BP, FCGR2A, FCHO1, FCHSD1, FCHSD2, FCSK, FDFT1, FDPS, FDX2,
FDXACB1, FDXR, FEM1A, FEM1B, FEN1, FER, FERMT2, FERRY3, FETUB, FFAR2, FFAR4, FGD2, FGD3, FGD4, FGD6, FGF1, FGF22, FGFBP3, FGFR1, FGFR1OP2, FGFR4, FGGY, FGL1, FH, FHAD1,
FHIP1A, FHIP1B, FHIP2A, FHL1, FHL2, FHL3, FHOD1, FIBCD1, FIBP, FICD, FIP1L1, FITM2, FIZ1, FKBP11, FKBP14, FKBP15, FKBP1A, FKBP2, FKBP3, FKBP5, FKBP8, FKBP9, FKBPL, FKSG49, FKSG62,
FKTN, FLAD1, FLCN, FLII, FLOT1, FLRT3, FLVCR1, FLYWCH1, FMC1, FMN1, FMNL2, FMNL3, FMO4, FMO5, FN1, FNBP1, FNBP1L, FNBP4, FNDC11, FNDC3A, FNDC3B, FNIP2, FNTA, FNTB, FOCAD,
FOS, FOSB, FOSL1, FOSL2, FOXA1, FOXC1, FOXH1, FOXJ1, FOXJ2, FOXJ3, FOXK2, FOXM1, FOXN2, FOXO1, FOXO3, FOXO6, FOXP1, FOXP2, FOXQ1, FOXRED1, FOXRED2, FOXS1, FPGT, FRA10AC1, FRG1,
FRK, FRMD4B, FRMD5, FRMD8, FRRS1, FRS3, FRYL, FSAF1, FSBP, FSCN2, FSD1L, FSIP1, FST, FSTL3, FTCD, FTH1, FTO, FTSJ1, FTSJ3, FUBP1, FUBP3, FUCA1, FURIN, FUS, FUT1,
FUT8, FUZ, FXR1, FXR2, FYB1, FYN, FYRD1, FYTTD1, FZD1, FZD2, FZD4, FZD5, FZD6, FZD7, FZD8, FZD9, FZR1, G2E3, G3BP2, G6PD, GAA, GAB1, GAB2, GABARAPL1, GABARAPL2,
GABBR2, GABPB1, GABPB2, GABRB3, GABRE, GADD45A, GADD45B, GADD45GIP1, GADL1, GAK, GALE, GALK1, GALK2, GALNS, GALNT12, GALNT16, GALNT18, GALNT2, GALNT9, GALT, GAN, GAPDH, GAPVD1, GAREM1, GARIN5A,
GARIN5B, GARNL3, GARRE1, GARS1, GAS1, GAS2L1, GAS2L3, GAS6, GAS7, GATA2, GATA3, GATA6, GATAD1, GATAD2A, GATAD2B, GATB, GATC, GATM, GBA1, GBE1, GBP2, GBX2, GCA, GCAT, GCDH,
GCGR, GCH1, GCHFR, GCLM, GCN1, GCNT1, GCNT3, GCSH, GDA, GDE1, GDF15, GDF5, GDI2, GDPD1, GDPD3, GDPD4, GDPD5, GDPGP1, GEM, GEMIN2, GEMIN4, GEMIN6, GEMIN7, GEMIN8, GET1,
GET3, GET4, GFER, GFI1, GFI1B, GFM1, GFM2, GFOD1, GFOD2, GFPT2, GFUS, GGA1, GGA3, GGCT, GGCX, GGNBP2, GGPS1, GH1, GHDC, GHR, GHRHR, GID4, GID8, GIMAP2, GIN1,
GINM1, GINS1, GINS2, GINS4, GIPC1, GIPC2, GIT1, GIT2, GJB7, GJC1, GK5, GLA, GLB1, GLB1L, GLCE, GLE1, GLG1, GLI1, GLI2, GLI4, GLIS1, GLIS2, GLMN, GLMP, GLP2R,
GLRX2, GLRX5, GLT8D1, GLTP, GLYAT, GLYATL1, GLYCTK, GLYR1, GMCL1, GMDS, GMEB1, GMFG, GMIP, GMPPB, GMPS, GNA11, GNA12, GNA13, GNAI1, GNAI2, GNAI3, GNAL, GNAO1, GNAS, GNAT1,
GNB1L, GNB2, GNB4, GNB5, GNE, GNG3, GNG5, GNG7, GNL1, GNL2, GNL3, GNPAT, GNPDA1, GNPDA2, GNPNAT1, GNPTAB, GNPTG, GNS, GOLGA1, GOLGA4, GOLGA5, GOLGA7, GOLGA8A, GOLGA8B, GOLGB1,
GOLIM4, GOLM1, GOLM2, GOLPH3, GOLPH3L, GON4L, GORAB, GORASP2, GOSR1, GOSR2, GOT1, GOT2, GPAA1, GPAM, GPANK1, GPAT3, GPAT4, GPATCH11, GPATCH2, GPATCH2L, GPATCH4, GPATCH8, GPBP1, GPBP1L1, GPC1
